Gene list: COBIMETINIB
Species: Homo sapiens
Database: Harmonizome dataset DGIdb Drug Targets 2026
Link: https://dgidb.org/results?searchType=drug&searchTerms=COBIMETINIB
Set type: drug
Association: protein-drug associations by data aggregation and curation
Measurement: association by data aggregation

Genes (17):
- ARAF (A-Raf proto-oncogene, serine/threonine kinase)
- MAP2K1 (mitogen-activated protein kinase kinase 1)
- MAP2K7 (mitogen-activated protein kinase kinase 7)
- BRAF (B-Raf proto-oncogene, serine/threonine kinase)
- MAP2K2 (mitogen-activated protein kinase kinase 2)
- MAP2K5 (mitogen-activated protein kinase kinase 5)
- CBL (Cbl proto-oncogene)
- MAP2K3 (mitogen-activated protein kinase kinase 3)
- MAP2K6 (mitogen-activated protein kinase kinase 6)
- NF1 (neurofibromin 1)
- MAP2K4 (mitogen-activated protein kinase kinase 4)
- CDKN2A (cyclin dependent kinase inhibitor 2A)
- NRAS (NRAS proto-oncogene, GTPase)
- RAF1 (Raf-1 proto-oncogene, serine/threonine kinase)
- KRAS (KRas proto-oncogene, GTPase)
- PTEN (phosphatase and tensin homolog)
- PIK3CA (phosphatidylinositol-4,5-bisphosphate 3-kinase catalytic subunit alpha)
